MP_ABNORMAL_MAJOR_SALIVARY_GLAND_PHYSIOLOGY
Mus musculus, MSigDB 2026.2.Mm, Mammalian Phenotype Ontology

any functional anomaly of the three largest glands of the oral cavity that secrete most of the saliva, including the parotid, submandibular, and sublingual glands

Exact source: MP:0013534

Members (9):
Il12rb2, Trpc1, Slc9a1, Chrm3, Ccr7, Traf3ip2, Six1, Fas, Aire
